# Erythema multiforme

Organism: Homo sapiens
Source: Enrichr library Rare Diseases AutoRIF Gene Lists
Set type: genes associated with a disease
Resource: https://amp.pharm.mssm.edu/geneshot/

Genes (149):
- ABCB1 (ATP binding cassette subfamily B member 1)
- ABO (ABO, alpha 1-3-N-acetylgalactosaminyltransferase and alpha 1-3-galactosyltransferase)
- ACD (ACD shelterin complex subunit and telomerase recruitment factor)
- ACE (angiotensin I converting enzyme)
- AFP (alpha fetoprotein)
- AGA (aspartylglucosaminidase)
- ALK (ALK receptor tyrosine kinase)
- AMT (aminomethyltransferase)
- ANG (angiogenin)
- APC (APC regulator of Wnt signaling pathway)
- APP (amyloid beta precursor protein)
- AVIL (advillin)
- BAD (BCL2 associated agonist of cell death)
- BAG6 (BAG cochaperone 6)
- BAX (BCL2 associated X, apoptosis regulator)
- BCR (BCR activator of RhoGEF and GTPase)
- BID (BH3 interacting domain death agonist)
- BOLL (boule RNA binding protein)
- BRAF (B-Raf proto-oncogene, serine/threonine kinase)
- C2 (complement C2)
- C3 (complement C3)
- C4A (complement C4A (Chido/Rodgers blood group))
- C5 (complement C5)
- CARS1 (cysteinyl-tRNA synthetase 1)
- CASP3 (caspase 3)
- CAST (calpastatin)
- CCL17 (C-C motif chemokine ligand 17)
- CCL22 (C-C motif chemokine ligand 22)
- CCL27 (C-C motif chemokine ligand 27)
- CCR4 (C-C motif chemokine receptor 4)
- CCR5 (C-C motif chemokine receptor 5)
- CD14 (CD14 molecule)
- CD1A (CD1a molecule)
- CD2 (CD2 molecule)
- CD274 (CD274 molecule)
- CD28 (CD28 molecule)
- CD34 (CD34 molecule)
- CD4 (CD4 molecule)
- CD40 (CD40 molecule)
- CD68 (CD68 molecule)
- CD69 (CD69 molecule)
- CD80 (CD80 molecule)
- CD86 (CD86 molecule)
- CDKN1A (cyclin dependent kinase inhibitor 1A)
- CFP (complement factor properdin)
- CHIA (chitinase acidic)
- CIC (capicua transcriptional repressor)
- CRP (C-reactive protein)
- CTLA4 (cytotoxic T-lymphocyte associated protein 4)
- CXCR3 (C-X-C motif chemokine receptor 3)
- CYP19A1 (cytochrome P450 family 19 subfamily A member 1)
- CYP2B6 (cytochrome P450 family 2 subfamily B member 6)
- CYP2C19 (cytochrome P450 family 2 subfamily C member 19)
- CYP2C9 (cytochrome P450 family 2 subfamily C member 9)
- CYP3A4 (cytochrome P450 family 3 subfamily A member 4)
- CYP3A5 (cytochrome P450 family 3 subfamily A member 5)
- DAO (D-amino acid oxidase)
- DLST (dihydrolipoamide S-succinyltransferase)
- DMPK (DM1 protein kinase)
- DPT (dermatopontin)
- DSG1 (desmoglein 1)
- DSG3 (desmoglein 3)
- DSP (desmoplakin)
- DST (dystonin)
- EGF (epidermal growth factor)
- EGFR (epidermal growth factor receptor)
- EMB (embigin)
- FAS (Fas cell surface death receptor)
- FASLG (Fas ligand)
- FOXP3 (forkhead box P3)
- FPR1 (formyl peptide receptor 1)
- G6PD (glucose-6-phosphate dehydrogenase)
- GAN (gigaxonin)
- GNLY (granulysin)
- GSTP1 (glutathione S-transferase pi 1)
- GZMB (granzyme B)
- HIRA (histone cell cycle regulator)
- HLA-A (major histocompatibility complex, class I, A)
- HLA-B (major histocompatibility complex, class I, B)
- HLA-C (major histocompatibility complex, class I, C)
- HLA-DQA1 (major histocompatibility complex, class II, DQ alpha 1)
- HLA-DQB1 (major histocompatibility complex, class II, DQ beta 1)
- HLA-DRB1 (major histocompatibility complex, class II, DR beta 1)
- HLA-DRB4 (major histocompatibility complex, class II, DR beta 4)
- HLA-E (major histocompatibility complex, class I, E)
- HMGB1 (high mobility group box 1)
- HP (haptoglobin)
- ICAM1 (intercellular adhesion molecule 1)
- IFNG (interferon gamma)
- IKZF1 (IKAROS family zinc finger 1)
- IL10 (interleukin 10)
- IL13 (interleukin 13)
- IL15 (interleukin 15)
- IL17C (interleukin 17C)
- IL18 (interleukin 18)
- IL4 (interleukin 4)
- IL4R (interleukin 4 receptor)
- IL6 (interleukin 6)
- ITCH (itchy E3 ubiquitin protein ligase)
- KIT (KIT proto-oncogene, receptor tyrosine kinase)
- LARS1 (leucyl-tRNA synthetase 1)
- LAT (linker for activation of T cells)
- LEPR (leptin receptor)
- LTA (lymphotoxin alpha)
- MAL (mal, T cell differentiation protein (MAL blood group))
- MARS1 (methionyl-tRNA synthetase 1)
- MIF (macrophage migration inhibitory factor)
- MIP (major intrinsic protein of lens fiber)
- MKI67 (marker of proliferation Ki-67)
- MMP2 (matrix metallopeptidase 2)
- MMP9 (matrix metallopeptidase 9)
- MPO (myeloperoxidase)
- NAV1 (neuron navigator 1)
- NFKBIZ (NFKB inhibitor zeta)
- NMS (neuromedin S)
- NOS2 (nitric oxide synthase 2)
- PALM (paralemmin)
- PDCD1 (programmed cell death 1)
- PIP (prolactin induced protein)
- PNP (purine nucleoside phosphorylase)
- POLE (DNA polymerase epsilon, catalytic subunit)
- POMC (proopiomelanocortin)
- PPL (periplakin)
- PSORS1C1 (psoriasis susceptibility 1 candidate 1)
- PTGER3 (prostaglandin E receptor 3)
- PTGS2 (prostaglandin-endoperoxide synthase 2)
- REN (renin)
- RHO (rhodopsin)
- RIPK3 (receptor interacting serine/threonine kinase 3)
- SCD (stearoyl-CoA desaturase)
- SCN1A (sodium voltage-gated channel alpha subunit 1)
- SMPD1 (sphingomyelin phosphodiesterase 1)
- SMS (spermine synthase)
- SRI (sorcin)
- SSB (small RNA binding exonuclease protection factor La)
- STAR (steroidogenic acute regulatory protein)
- STH (saitohin)
- STS (steroid sulfatase)
- TARS1 (threonyl-tRNA synthetase 1)
- TGFB1 (transforming growth factor beta 1)
- TLE5 (TLE family member 5, transcriptional modulator)
- TLR2 (toll like receptor 2)
- TLR3 (toll like receptor 3)
- TNF (tumor necrosis factor)
- TNFSF10 (TNF superfamily member 10)
- TOX (thymocyte selection associated high mobility group box)
- TRAF3IP2 (TRAF3 interacting protein 2)
- URAHP (urate (hydroxyiso-) hydrolase, pseudogene)
- VEGFA (vascular endothelial growth factor A)
